Organism: Aspergillus nidulans FGSC A4
Source: Gene Ontology annotations
Aspect: biological process
Evidence codes: IBA biological aspect of ancestor; IEA electronic annotation; IGI genetic interaction

Genes annotated directly (9):
- ANIA_00556 (MRX complex nuclease subunit): involved in, IBA; IEA
- ANIA_00872 (DNA replication initiation factor CDC45): involved in, IEA
- ANIA_03450 (serine/threonine protein kinase CDC7): involved in, IEA
- ANIA_03619 (MRX complex DNA-binding subunit): involved in, IEA
- ANIA_06044 (cyclin-dependent serine/threonine protein kinase npkA): acts upstream of or within, IGI with AspGD:ASPL0000066809 PMID:15342504
- ANIA_06616 (protein nuvG): involved in, IBA; IEA
- ANIA_06878 (uncharacterized protein): involved in, IBA
- ANIA_08876 (putative cell cycle checkpoint protein Rad17): involved in, IBA
- mus81: involved in, IBA

GO term: mitotic intra-S DNA damage checkpoint signaling
A mitotic cell cycle checkpoint that slows DNA synthesis in response to DNA damage by the prevention of new origin firing and the stabilization of slow replication fork progression.
Identifier: GO:0031573
Synonyms: intra-S DNA damage checkpoint; mitotic intra-S DNA damage checkpoint; signal transduction involved in intra-S DNA damage checkpoint
Parent terms: is a mitotic DNA damage checkpoint signaling
